lower jaw to upper jaw transformation
Mus musculus, Mouse Genome Informatics, Mammalian Phenotype annotations of single-gene genotypes

homeotic transformation of lower jaw (mandibular) elements into upper jaw-like (maxillary) structures

Identifier: MP:0030299
Synonyms: homeotic transformation of the ventral jaw to a dorsal identity
Parent terms: is a jaw transformation

Genes whose perturbation gives this phenotype (3):
- Dlx5 (distal-less homeobox 5): Dlx5/Dlx6<tm1Levi>/Dlx5/Dlx6<tm1Levi> PMID:12434331
- Dlx6 (distal-less homeobox 6): Dlx5/Dlx6<tm1Levi>/Dlx5/Dlx6<tm1Levi> PMID:12434331
- Ednra (endothelin receptor type A): Ednra<tm1Ywa>/Ednra<tm1Ywa> PMID:15306564; Ednra<tm1Hku>/Ednra<tm1Hku> PMID:18199583; Ednra<tm2.1Hku>/Ednra<tm3(Ednrb)Hku> PMID:18199583
